acylglycerone-phosphate reductase (NADP+) activity
Aspergillus nidulans FGSC A4, Gene Ontology annotations

Catalysis of the reaction: 1-hexadecanoyl-sn-glycero-3-phosphate + NADP+ = 1-hexadecanoylglycerone 3-phosphate + H+ + NADPH.

Identifier: GO:0000140
Synonyms: 1-acyldihydroxyacetone-phosphate reductase activity
Parent terms: is a oxidoreductase activity, acting on the CH-OH group of donors, NAD or NADP as acceptor
Aspect: molecular function
Evidence codes: IBA biological aspect of ancestor

Genes annotated directly (3):
- ANIA_03276 (SDR family oxidoreductase): enables, IBA
- ANIA_10875 (SDR family oxidoreductase): enables, IBA
- ANIA_05379 (SDR family oxidoreductase): enables, IBA
